mepivacaine
Homo sapiens, DSigDB

Evidence: approved drug, PubChem bioassay activity

Targets (4):
- CYP2D6 (cytochrome P450 family 2 subfamily D member 6 (gene/pseudogene))
- CYP2C9 (cytochrome P450 family 2 subfamily C member 9)
- CYP2C19 (cytochrome P450 family 2 subfamily C member 19)
- CYP1A2 (cytochrome P450 family 1 subfamily A member 2)
